Organism: Mus musculus
Source: Gene Ontology annotations
Aspect: molecular function
Evidence codes: IBA biological aspect of ancestor; IDA direct assay; IEA electronic annotation; IMP mutant phenotype

Genes annotated directly (2):
- Ttll3 (tubulin tyrosine ligase-like family, member 3): enables, IDA PMID:19524510; IMP PMID:33414192; IBA; IEA
- Ttll8 (tubulin tyrosine ligase-like family, member 8): enables, IDA PMID:19524510; IDA PMID:28576883; IMP PMID:33414192; IBA; 1 more

GO term: protein-glycine ligase activity, initiating
Catalysis of the posttranslational transfer of a glycine residue to the gamma-carboxyl group(s) of one or more specific glutamate residues on a target protein.
Identifier: GO:0070736
Synonyms: protein glycylase activity, initiating
Parent terms: is a protein-glycine ligase activity
